CLRN1 (Homo sapiens): relations recorded in curated interaction databases

CLRN1 interacts with ALG8 (IntAct/BioGRID) [PMID 32296183]; BRICD5 (IntAct/BioGRID) [PMID 32296183]; C2CD2L (IntAct/BioGRID) [PMID 32296183]; CANT1 (IntAct/BioGRID) [PMID 32296183]; CCL4L1 (IntAct/BioGRID) [PMID 32296183]; CCL4L2 (IntAct/BioGRID) [PMID 32296183]; CLDN19 (IntAct/BioGRID) [PMID 32296183]; CTXN3 (IntAct/BioGRID) [PMID 32296183]; DRAM1 (IntAct/BioGRID) [PMID 32296183]; F3 (BIND) [PMID 9480775]; FAM24B (IntAct/BioGRID) [PMID 32296183]; FUT9 (IntAct/BioGRID) [PMID 32296183]; ITGAM (IntAct/BioGRID) [PMID 32296183]; MFSD5 (IntAct/BioGRID) [PMID 32296183]; MGST3 (IntAct/BioGRID) [PMID 32296183]; NRM (IntAct/BioGRID) [PMID 32296183]; PLEKHA4 (BioGRID) [PMID 31091453]; SEC22B (IntAct/BioGRID) [PMID 32296183]; SLC34A3 (IntAct/BioGRID) [PMID 32296183]; TMEM140 (IntAct/BioGRID) [PMID 32296183]; TMEM147 (IntAct/BioGRID) [PMID 32296183]; TMEM222 (IntAct/BioGRID) [PMID 32296183]; TMEM239 (IntAct/BioGRID) [PMID 32296183]; TMEM31 (BioGRID) [PMID 32296183]; TMEM50B (IntAct/BioGRID) [PMID 32296183].
CLRN1 interacts with TMEM86B (IntAct/BioGRID) [PMID 32296183]; TMIE (BioGRID) [PMID 32296183]; TMPPE (IntAct/BioGRID) [PMID 32296183]; TMPRSS4 (IntAct/BioGRID) [PMID 32296183]; UNC50 (IntAct/BioGRID) [PMID 32296183]; ZDHHC15 (IntAct/BioGRID) [PMID 32296183].